Organism: Caenorhabditis elegans
Source: WormBase phenotype annotations

Genes whose perturbation gives this phenotype (6):
- egl-38 (Paired box protein 5 homolog): (allele) WBPaper00002924; (allele) WB:WBVar00089608
- let-765 (Protein strawberry notch homolog): (allele) WB:WBVar00242339
- lin-47: (allele) WB:WBVar00248894
- lin-49 (Protein lin-49): (allele) WB:WBVar00248947
- mab-9 (T-box protein 12): (allele) WBPaper00001189
- pop-1 (Protein pop-1): (allele) WBPaper00027345

Phenotype: B lineage variant
The descendants of the B cell (which divides only in the males) exhibit altered developmental programs compared to their counterparts in control animals.
Identifier: WBPhenotype:0000830
Parent terms: is a cell physiology phenotype; is a male specific lineage variant
